# Layer 5-6 Glutamatergic Neuron, Near-Projecting CL0000679

Organism: Homo sapiens
Source: Enrichr library Azimuth Cell Types 2021
Set type: marker genes of a cell type
Resource: https://azimuth.hubmapconsortium.org/

Genes (19):
ASIC2, CALCRL, CBLN2, CDH6, CPNE4, CRYM, FER1L6-AS2, HTR2C, ITGA8, KIAA1217, LUZP2, NPSR1, NPSR1-AS1, NXPH2, PDE9A, TLE4, TLL1, TSHZ2, ZNF385D
